Organism: Saccharomyces cerevisiae
Source: YeastEnrichr library PPI Hubs BioGRID 2018
Set type: interaction partners of the named gene

Genes (63):
LSP1, LRO1, SCP160, OLA1, COR1, ERG6, TMA19, RSN1, NTF2, FPR1, SNU13, GND2, HEF3, ATG17, EGD1, OYE2, TIF2, AHP1, PFK1, ACH1, SEN34, GND1, TEF4, CAR2, ERG13,
COF1, AAT2, CCR4, CDC33, CPR1, SEC53, PUF3, UBA1, DHH1, ACO1, SOD1, SRO9, RNR2, MET6, VMA5, SAH1, SEN2, CLU1, WTM1, NAB2, AFR1, PIL1, YNK1, ARF1, VMA4,
FRS2, THS1, CYS4, CYR1, FHL5, ATP3, PRM2, SES1, ARC1, GRX1, TSA2, HHF1, GUS1

Gene set: SEN15
